Organism: Homo sapiens
Source: miEAA, GO Annotations indirect mature

microRNAs (84):
hsa-miR-1-3p, hsa-miR-1197, hsa-miR-1237-3p, hsa-miR-1250-3p, hsa-miR-1253, hsa-miR-128-3p, hsa-miR-133a-5p, hsa-miR-138-5p, hsa-miR-1468-3p, hsa-miR-148a-3p, hsa-miR-148b-3p, hsa-miR-152-3p, hsa-miR-153-5p, hsa-miR-185-5p, hsa-miR-18a-3p, hsa-miR-216a-3p, hsa-miR-218-5p, hsa-miR-30e-3p, hsa-miR-3124-3p, hsa-miR-3150b-3p, hsa-miR-329-3p, hsa-miR-3529-5p, hsa-miR-361-5p, hsa-miR-362-3p, hsa-miR-3681-3p,
hsa-miR-3689a-5p, hsa-miR-3689b-5p, hsa-miR-3689e, hsa-miR-3689f, hsa-miR-379-5p, hsa-miR-3941, hsa-miR-4302, hsa-miR-4306, hsa-miR-4451, hsa-miR-4469, hsa-miR-4510, hsa-miR-4524a-3p, hsa-miR-4644, hsa-miR-4650-3p, hsa-miR-4689, hsa-miR-4697-3p, hsa-miR-4704-3p, hsa-miR-4720-3p, hsa-miR-4784, hsa-miR-4797-5p, hsa-miR-4804-3p, hsa-miR-485-3p, hsa-miR-5007-3p, hsa-miR-512-3p, hsa-miR-5196-3p,
hsa-miR-539-3p, hsa-miR-539-5p, hsa-miR-548aj-5p, hsa-miR-548aw, hsa-miR-548f-5p, hsa-miR-548g-5p, hsa-miR-548x-5p, hsa-miR-5680, hsa-miR-5692a, hsa-miR-5705, hsa-miR-603, hsa-miR-6127, hsa-miR-6129, hsa-miR-6130, hsa-miR-6131, hsa-miR-6133, hsa-miR-636, hsa-miR-6731-5p, hsa-miR-6749-3p, hsa-miR-6758-5p, hsa-miR-6760-5p, hsa-miR-6770-5p, hsa-miR-6783-5p, hsa-miR-6844, hsa-miR-6856-5p,
hsa-miR-6858-5p, hsa-miR-6868-3p, hsa-miR-6873-5p, hsa-miR-6888-5p, hsa-miR-744-5p, hsa-miR-8080, hsa-miR-8085, hsa-miR-8485, hsa-miR-877-5p

microRNA set: antigen processing and presentation of exogenous peptide antigen via MHC class I, TAP-independent (GO:0002480)
